Structure: MSpaa
Species: Caenorhabditis elegans
Database: Alliance of Genome Resources curated wild-type expression
Description: embryonic cell
Identifier: WBbt:0006598
Parent terms: is a embryonic cell

Genes expressed here (6):
- egl-18 (Putative transcription factor egl-18): (Nematoda Life Stage, in situ reporter) PMID:11532911
- elt-6 (Transcription factor elt-6): (Nematoda Life Stage, in situ reporter) PMID:11532911
- gsr-1 (Glutathione reductase, mitochondrial): (Nematoda Life Stage, in situ reporter) PMID:27117030
- med-1 (GATA-type domain-containing protein): (Nematoda Life Stage, in situ reporter) PMID:11463373
- pha-4 (Defective pharyngeal development protein 4): (Nematoda Life Stage, immunohistochemistry) PMID:9649499
- sptf-3 (Specificity protein transcription factor 3): (Nematoda Life Stage, in situ reporter) PMID:23851392
